melanocyte migration
Sus scrofa, Gene Ontology annotations

The orderly movement of melanocytes from one site to another, often during the development of a multicellular organism. A melanocyte is a pigment cell derived from the neural crest. It contains melanin-filled pigment granules, which give a brown to black appearance.

Identifier: GO:0097324
Parent terms: is a epithelial cell migration
Aspect: biological process
Evidence codes: ISS sequence or structural similarity

Genes annotated directly (1):
- KIT (KIT proto-oncogene, receptor tyrosine kinase): involved in, ISS
